Transcription factor: FOXD3 (forkhead box D3)
Species: Homo sapiens
Database: TFLink, small- and large-scale evidence

Targets (39):
SLC37A1, SERPINB1, ZMYM4, PHF1, RARB, CHKA, USP24, TLK2, PCID2, RND3, SPP1, SLC2A10, FAAP20, HIVEP1, BAP1, ZNF280D, SOWAHC, MITF, NDRG1, SLC43A3, CSTB, CYFIP2, CAPN6, CAPZB, ZNF175,
RRAS, CCDC68, ISG15, DUSP28, SEPTIN10, SEL1L3, HES4, PHF7, SRRM2, CUL4A, TRIM26, FAIM, UBE2E1, COMT
